microRNA set: positive regulation of intermediate filament depolymerization (GO:0030844)
Species: Homo sapiens
Database: miEAA, GO Annotations indirect mature

microRNAs (4):
hsa-miR-125b-5p, hsa-miR-155-5p, hsa-miR-432-5p, hsa-miR-487b-5p
